Organism: Homo sapiens
Source: MSigDB 2026.2.Hs, GO biological process

Members (62):
ACSL5 SYK RGS4 LEP FIS1 ACSL4 OXT MIR33A THBS1 MIF ADORA1 ABAT FABP3 IRS2 CYP4A11 PLA2G10 SLC12A2 ARL6IP5 AKT2 PER2 AVPR1B ACE2 SLC43A1 SLC7A5 SLC17A8
ACSL1 NPY5R GRM7 SLC43A2 CES1 NTSR1 ABCB11 EDN1 DTNBP1 REPIN1 RGS2 CLDN2 CLTRN RAB3GAP1 PPARA PLA2R1 TNFSF11 TNFRSF11A ITGB1 CYP4F2 SLC38A3 AVPR1A ADORA2A EPRS1 AKT1
ARL6IP1 IL1B P2RX4 ATP1A2 SYT4 AVP TNF STXBP1 GABBR1 KMO SLC38A2 GRM2

Set: GOBP_REGULATION_OF_ORGANIC_ACID_TRANSPORT
regulation of organic acid transport
Exact source: GO:0032890
